Organism: Homo sapiens
Source: Gene Ontology annotations
Aspect: biological process
Evidence codes: ISS sequence or structural similarity

Genes annotated directly (1):
- CLSTN3 (calsyntenin 3): involved in, ISS

GO term: cold-induced thermogenesis
The process by which heat is generated by increasing metabolism in response to cold ambient temperatures in order to maintain a stable core body temperature.
Identifier: GO:0106106
Parent terms: is a adaptive thermogenesis
